Hypogonadism retinitis pigmentosa
Homo sapiens, Enrichr library Rare Diseases AutoRIF ARCHS4 Predictions

Set type: genes associated with a disease
Resource: https://amp.pharm.mssm.edu/geneshot/

Genes (200):
ABAT, ADCY6, ADGB, ADH1B, AFDN, AFF4, AGAP1, AGBL2, ALDH2, APBB2, ARHGAP35, ARHGAP39, ARHGEF12, ARHGEF17, ARVCF, ATN1, ATP2C2, BAIAP2, BAIAP3, CACNA1H, CC2D2A, CCDC146, CCDC187, CCDC33, CCDC40,
CCDC57, CDC42BPB, CDHR3, CEP126, CEP170B, CES1, CFAP100, CFAP126, CFAP221, CFAP43, CFAP44, CFAP45, CFAP46, CFAP65, CFAP70, CFAP91, CGN, CIBAR2, CLMN, CLXN, CMTM4, COBLL1, CRACDL, CRIP2, CROCC,
CTIF, CTNND1, CYP3A5, CYTH2, DAB2IP, DDR1, DENND2B, DENND6B, DIP2C, DNAAF1, DNAAF3, DNAH10, DNAH12, DNAH2, DNAH3, DNAH5, DNAH6, DNAH7, DNAH9, DNAI1, DNALI1, DRC1, DRC3, DTX3, DYNC1LI2,
DZIP1L, ECHDC2, EFHC1, EPB41L4B, EPHX1, EPHX2, EPN2, FAM216B, FAM47E, FAM81B, FANK1, FBXL2, FHAD1, FRMPD2, FYB2, GNA11, GSTA1, HERC2P2, HYDIN, IFT140, IFT172, IQCE, KIAA1671, KIF19, LAMB2,
LRP11, LRRC10B, LRRC23, LRRC46, LRRC71, MAOB, MAPK15, MAPRE3, MARCHF10, MAST2, MEGF8, MEIS3, MICAL3, MLXIPL, MS4A8, MT-ND3, MTCL2, MXRA7, MYH14, MYORG, NEO1, NFASC, NISCH, NPIPA1, NRBP2,
NUMA1, NWD1, OBSL1, ODAD2, ODAD3, P4HTM, PC, PCBP4, PCK1, PHLDB1, PLEKHA6, PLEKHS1, PLXNB1, PLXNB2, PPP1R16A, PRR36, PRRC2B, PTGER3, PTK2, PTOV1, PTPRN2, PTPRS, RALGPS1, RERE, RSPH1,
RSPH4A, SAXO2, SCARB2, SDK1, SEC16B, SGSM2, SHC2, SIK2, SLC22A23, SLC25A29, SLC44A4, SORBS3, SPAG17, SPAG6, SPATA18, SPEF1, SPTBN1, STARD9, SUN1, TCTN1, TEKT1, TEKT2, THBS3, TJP3, TMC4,
TMEM231, TMT1A, TNS2, TPPP3, TSC2, TSNAXIP1, TSPAN3, TTC21A, TTC29, TUSC3, UBXN10, UNC13B, UNC80, VWA3B, WDR19, WDR90, WFS1, WTIP, ZBBX, ZHX3, ZKSCAN1, ZMYND10, ZNF664, ZNF704, ZSCAN18
